Organism: Homo sapiens
Source: ChEA3 tissue library, circulatory
Content: genes co-expressed with the factor in samples of this tissue

Co-expressed genes (300):
SYT16 WNK3 HECA ZNF543 ZNF451 EXOC8 ZNF250 ZNF426 MAP3K1 KAT6A PPP1R15B MSL2 ZNF124 CACUL1 FGD4 RSPRY1 MGA ZNF200 ARIH1 ORC2 RC3H1 RFX3 PRR14L YOD1 CHD1
HAPSTR1 PAPOLG HACE1 FUT1 ZNF490 GDAP2 RC3H2 ATP6V0A2 AKAP10 ZNF652 GPRASP3 TMED8 TOR1AIP2 MCM9 SPAST MORC3 CNOT2 RP11-597D13.7 GABPB1 HSPBAP1 ZYG11B LCOR MBTD1 IPMK HYCC2
NUGGC CCDC117 ZBTB10 DISC1 CPEB3 PELI1 OTUD7B TACC1 SP3 ZNF623 BRWD1 CTDSPL2 DDI2 RAPGEF6 FOXN2 ATE1 ZNF234 PTBP3 ASXL3 SMAD4 LRIG2 SLX4IP FAM117B HIPK1 MED13
EXOSC6 PLEKHA8 FBXL20 LRRC1 ZNF713 ZMYM2 USP6NL RAD17P2 ATAD2B PDS5B ZNF527 WDFY3 ZNF654 RBM12B TRIM13 IRGQ SLC60A2 STXBP4 AKAP5 AGO4 N4BP2 RREB1 PPP6R3 ZNF557 LCN15
TSPAN19 PTPN4 AGTPBP1 TNRC6B CHRM5 RNF152 SUDS3 DENND4C RLIM SEC14L6 NOL9 SOCS4 TAF8 CHD7 ZBTB18 ARID2 ADAM17 CDS2 KIAA1958 FRYL SUZ12P1 FERP1 UBXN7 ZNF790 ELK4
NUP43 OTULIN MMS22L UBE2Q2P2 KIAA0825 CELF1 PLEKHG1 C12orf60 ZNF224 KLHL28 TMEM170A RAP2B GPR83 LY75 CLASP1 DYRK1A RSBN1 DCP2 PDS5A POU2F1 RAB8B ZNF765 TRIM33 DCHS2 ABRAXAS1
DGKH SEPSECS TCEANC AVL9 MAPK8 AC008132.13 DENND6A C3orf70 RP11-74M13.4 COL10A1 ABL2 SMAD2 ZNF292 RP11-15J10.8 ZNF555 INO80D RO60 MIMS1 E2F5 MDM4 ARFGEF1 ERICH3 PDE1B KIR3DX1 RICTOR
DDX6 ZNF101 SAMD5 NCMAP PTGR3 ZBTB25 SP4 LNX2 ZFX ZNF570 METTL21EP GPBP1L1 MACF1 ARMC8 MCPH1 VCPIP1 ZNF674 RFTN2 ZNF799 ZDHHC21 PIAS2 CROCCP3 TFAP4 ZNF24 MTMR9
RP11-454F8.2 PLEKHA1 TUNAR NEDD9 VPS13C PDE6A HSD17B2 TMEM33 SLC10A1 BRWD3 POC1B TAOK1 ZNF486 EPS15 TOGARAM2 RP11-462B18.1 ZNF264 KANSL1 RP11-632K20.7 REST RBM27 EPB41L4A ETNK1 MAGI3 RP11-169L17.3
ANKRD20A19P ZNF333 SDE2 CA5A CD160 CASD1 B3GALNT2 ZNF780B ZNF8 RP11-406H23.5 TAFA2 FOXP2 RP11-307A17.2 TCF4 ITCH CATSPERG RP11-648O15.1 PGCKA1 KDM7A CCR4 GCA ZNF493 ACVR2B MTHFD2L SMG1P1
TMEM236 RNF149 ERC2 SLC24A2 LMBR1 ST8SIA4 ADARB2 KRT18P57 GLB1L3 RAPGEF2 GAPVD1 C5AR1 RP11-475E11.2 CIPC HYKK STRN3 GCNT7 VHL CEPT1 RP11-381O7.3 ZNF891 NCBP3 NCOA1 RWDD4P1 ZBTB8A
PTEN GPR160 USP31 GRIN2B ROCK2 ZNF665 SOS2 OCLN LRRC74B EYA3 RNF169 RAP2A RP11-10O17.1 PTBP2 GADL1 LINC02210 ZNF850 ASPA YPEL2 SLF2 RUFY2 ILDR2 PIK3C3 TASOR SIGLEC14

Transcription factor: ZBTB34 (zinc finger and BTB domain containing 34)
